Organism: Mus musculus
Source: ChIP-Atlas target genes
Method: ChIP-seq peaks within 1 kb of the transcription start site, averaged over public experiments; at most 1,000 genes are listed

Genes ranked by mean peak score (1000):
Cdk12, Unk, Denr, Bzw1, Rbm39, Sspn, Rpl26, Slc25a11, Rnf167, Ndufs7, Ppp4r3b, Ankfy1, Qrich1, Nuf2, Wdr77, Atp5pb, Tcf3, Nme1, Hjurp, A730008H23Rik, Nol11, Med23, Gtf3c6, Cltc, Rps26,
Haspin, Mapk14, Eif4a3, Zbtb40, Suz12, Stxbp4, Cox11, Ahi1, Ercc6l2, Ifi204, Styxl1, Mdh2, Drg2, Ddx20, Rps29, Hspa4, Psmd5, Snrpd3, Gucd1, Spdl1, Naa38, Cyb5d1, Tmco1, Mrpl44, Rab1b,
Creld2, Alg12, Pemt, Krr1, Zwilch, Rpl4, Mrpl30, Mitd1, Taco1, Ncbp3, Nop58, Elob, Dux, Mtfp1, Cct8, Ddx18, Uhrf2, Pip5k1c, Stx16, Polr2e, Dhx8, Map3k7, Rraga, Nvl, Yod1,
Mfsd8, Nsun3, Atf7ip, Rbbp5, Srebf2, Fam135a, Uchl5, Ro60, Flcn, Nudt1, Ssbp1, Sash1, Rps7, Ccdc57, Pex3, Adat2, Ska2, Prr11, Ahctf1, Rrp15, Slc39a3, Cops8, Tmem101, Naa35, Arf3,
Psmd3, Ppip5k2, Gin1, Mrpl12, Mettl16, Hexim1, Pigc, 4930558K02Rik, Ndufb3, Hycc2, Rps3a1, Supt5, Sfi1, Micu2, Csnk1g3, Lamp1, Wdr27, 1600012H06Rik, Psmd1, Mrpl21, Ighmbp2, Vps4b, Puf60, Psmb2, Rdm1,
Dnajc27, Klhl20, Pcnt, Rpl27, Polr3b, Srp19, Zfp317, Gosr1, Mms22l, Frg1, Vta1, Ppil3, Nif3l1, Ube2d3, Sec23ip, Dus1l, Sirt6, Ankrd24, Pbld2, Oasl1, Hnrnph3, Ubald2, Tmem18, Npm1, Gmppa,
Tatdn3, Nsl1, Luc7l2, Wdr75, Trmu, Ptpn4, Lsg1, Abhd18, Galnt10, Phf12, Cpsf1, Dctn2, Alyref2, Gpatch8, Ndufs1, Eef1b2, Fubp1, Dnajb4, Prpsap1, Zfp433, Smim10l1, Gm32687, Dohh, Kpna2, Micos10,
Gm4925, Arl1, Xtbd1, Stat3, Smarcd2, Tspyl1, Tcp11l2, Med1, Cacybp, Supv3l1, Ift46, Nudcd3, Ubxn6, Mrps14, Hdgfl2, Tefm, Dennd6b, Rps19, Atf2, Cacng2, Dapk3, Fam76a, Poldip3, Mettl18, BC055324,
Gdi2, Endov, Tmem183a, Rptor, Rps20, Nucleolin, Tmbim4, Hmgcs1, Lin52, Aldh6a1, Cdc5l, Trip12, Fbxo36, Glra1, Ddx56, Zfp451, Phf5a, Dbr1, Aco2, Tyw5, Slc15a4, Maip1, Hdac2, Psmb6, Mtf2,
Ybey, Mcm3ap, Ttc32, Timm13, Ggnbp2, Rsad1, Vmac, Ndufa11, Wdr70, Csnk1g2, Crebzf, Cradd, Sugp1, Mau2, Appl2, Rmnd1, Dcph1, Tex14, Rhbdd3, Ewsr1, Tas1r1, Nol9, Ndufa12, Josd2, Hexim2,
Tmem209, Ssmem1, Psph, Cct6a, Ifi211, Rpl10a, Nsfl1c, Ireb2, Tmtc3, Cep290, Atf4, Mpc2, Edrf1, Dcaf6, Cnot6, Tsc22d4, Stk38l, Cfh, Snrpe, Slc39a9, Golm2, Erh, 4833439L19Rik, Cep350, Eif5,
Atg101, Ttc41, Rpl7a, Mettl25, Med22, Hsp90b1, Ccdc59, Rps15, Rc3h2, Hibch, C1qbp, Pcbp2, Slc25a4, Dars2, Rexo1, Rnasek, Dhx33, Fbxo7, Zfp41, Srsf1, Atad2, Pgap3, Pan2, Gtf3c3, Dcp1a,
Atf7, Aaas, Tph2, Lyrm7, Rpl12, Myef2, Lrsam1, Sf3b5, Nop14, Grk4, Tor1aip2, Tor1aip1, Ankrd40, Ttc14, Tsc1, Ube2f, Tgfbrap1, Eif4e2, AI597479, Thap1, Smg7, H3f3b, Cspp1, Cops5, Dars1,
Ctnna3, Dguok, Tbcd, Ndufs2, Kpnb1, Scamp5, Mrpl58, Mtmr4, Nfyb, Mob1a, Med6, Eif4a1, Kazald1, Dhrs7b, Coil, Commd1, Ccdc88a, Rps28, Ndufa7, Arhgap18, Kat7, Rbm26, Mtbp, Mrpl13, Aox1,
Relch, Pign, Spsb3, Nubp2, Tut1, Npas4, Nup85, Abi1, Cct5, Cand1, Atpsckmt, Akap1, Tjp3, Hint3, Zc3h11a, Zbed6, Tst, Mpst, Mdh1b, Fra10ac1, Fastkd2, Rmnd5b, Slc35b1, Pigm, Taf15,
Aff4, Wdr36, Trappc2b, Tnfaip3, Actr6, Sde2, Ric8b, Bclaf1, Psmd12, Cenpu, Trim41, Dusp12, Pxmp4, Cct4, Rpl3, Mars1, Shprh, Rpl38, Cwc25, Timm22, Prdx1, Ift38, 1700037C18Rik, Pelp1, Snap25,
Mterf4, Jmjd1c, Mtres1, Jrk, Heatr6, Slc35b4, Adnp, Rtcb, Wdr45b, Oga, Nme7, Blzf1, Uqcc3, Tnfaip1, Nifk, Ift20, Cluh, Scpep1, Pfkfb2, Eif1ad, Clasp1, Banf1, Tab1, Psme3, Coq9,
Ciapin1, Neurl4, Kctd5, Cenpt, 2810408A11Rik, Utp25, Herc1, B9d1, Ube2b, Ift56, Nckap5, Mtif2, Calhm5, Ncoa4, Arl15, Gorab, Atp6v0a1, Rnpc3, Prdm4, Ndufaf1, Mff, Dnaaf10, Spred2, Pno1, Atf6,
Cd2bp2, Tpr, Odr4, Inpp5k, BC004004, Nmt1, Ccar1, Rpl19, Mrps23, Atp6v1h, Xpc, Lsm3, Lrrc59, Ddhd2, Vmp1, Septin2, Ptrh2, Mrpl42, Hdlbp, Atg5, Hells, Dhx16, Tma16, Mis18bp1, Srek1ip1,
Cwc27, Tcea1, Mrpl1, Cdk5rap2, Snrnp27, Riok2, Cops3, Tfb2m, Cnst, Smg5, Ltv1, Zdhhc6, Vti1a, Rps12, Polr2a, Coa3, Cntd1, Cstf2t, Uggt1, Ube2j2, Utp18, Tmem242, Rasal2, Mbtd1, Akap11,
Spata17, Gpatch2, Gorasp2, Get1, Eif3f, Bcas3, Dph1, Pes1, Nucks1, Zfp142, Bcs1l, Rangap1, Fut10, Ddx42, Ccdc47, Atg16l1, Mre11a, Ankrd49, Actr3, Specc1, Exosc4, Alkbh5, Ube2n, Tcf25, Slc35f5,
Mrps18c, Helq, Gosr2, Tram1, Tmpo, Spag9, Nptn, Thada, Mdm4, Cul3, Eif4b, Zfp398, Ints10, Ranbp2, Usf1, Dbnl, Stat1, Glt8d2, Dhx9, Zfp408, Tubgcp5, Mrnip, Cactin, Tob2, Ppox,
Ercc5, Troap, Timm10, Pcmtd1, Mthfd1l, Ints1, Gm13290, Gm13289, Gm13285, Bloc1s1, Ap1g1, Mbtps1, Rnf185, Banp, Yipf2, Timm29, Rps27a, Clhc1, Zfp11, Smarcal1, Plcd3, Chordc1, Acbd4, Tpp2, Snrpg,
Polr2j, Mcm7, Ap4m1, Tsfm, Rbl1, Zfpl1, Zfp560, Cdca5, Asph, Taok1, Oxr1, Ncstn, Dnajb12, Copa, Psmf1, Capn10, Zc3hc1, Trp53rkb, Tasor2, Cdiptos, Cdipt, Ptp4a1, Ywhae, Ubb, Tsen15,
Srsf10, Kmt2d, Agk, Wrap53, Trp53, Tbpl1, Eftud2, Dnaaf19, Zfp62, Washc3, Tlk2, Snrnp200, Nabp1, 1810024B03Rik, Rps6, Ppil4, Nus1, Med16, Ints13, Fgfr1op2, Cnot3, Bbs10, Afg1l, Cstpp1, Tfam,
Col6a2, Sertad4, Mettl1, Mdm2, Eef1akmt3, Cops9, Senp1, Pin1, Pfkm, Ankrd13c, Wdr6, Gtf3c5, Cyp51, Znhit3, Snx11, Ipo9, Cdk5rap1, Trub2, Stk11ip, Camta1, Zfand3, Urgcp, Ncln, Mif, Mien1,
Eral1, Dstyk, Nopchap1, Anapc11, Alyref, Sf3b1, Rpl23a, Smdt1, Rps19bp1, Ddx5, Cep95, Zfp566, Srp68, Slc19a2, Rrp1, Rad54l2, Ist1, Gm13287, Gm13275, Matr3, Acyp2, Mtrex, Dhx29, Phb1, Rbm15,
Rad51c, Polr1has, Polr1h, Ulk2, Rsl24d1, Plekhm3, Trip4, Tigd5, Rwdd1, Rad50, Lrpprc, Erlec1, Eef1d, Asb3, Acp2, Klhdc4, Kdsr, Mtg1, Mrpl39, Gm13288, Ctdsp2, Ankmy1, Wdr25, Wars1, Uqcrq,
Nsrp1, Cfap298, BC024063, Tm9sf4, Hsbp1, Gps2, Sf3b2, Nktr, Gipc1, Atic, Zrsr2-ps1, Rps15a, Kansl3, Asmt, Akap7, Dffa, Zfat, Tchp, Smc3, Qtman, Ptpn14, Rpp38, Galk2, Dusp23, Cops2,
Txndc9, Thap7, Eif5b, Exoc7, Eif1, Rad1, Opa1, Ift74, Brix1, Wdr73, Iqsec3, Hk1, Cnpy2, Atxn7l3b, Vamp4, Slc33a1, Nt5c, Mrps33, Cenpw, Upf3a, Rmi1, Nr6a1, Med11, Hnrnpk, Vps25,
Srsf2, Sh3gl1, Ptges3, Ogdh, Micu1, Mfsd11, Selenom, Vdac3, Eloc, Ublcp1, Osgepl1, Epg5, Smarcd1, Smndc1, Rab5c, Asxl1, 9530068E07Rik, Xrcc5, Smarce1, Slc39a13, Rnf10, Kctd18, Cnot8, Sgcd, Sf3b6,
Ndufa10, Cox7a2, Cnot10, Tbrg4, Sf3a2, Psmg3, Plekhj1, Phykpl, Trak2, Snf8, Nup214, Nkiras2, Atp5mc3, Sdf2l1, Pih1d2, Nkapd1, Ints7, Elp5, Dtl, Ctdnep1, Amdhd2, Ttll4, Elac2, Pgp, Lactb2,
Cipc, Pdia4, Nt5dc1, Lta4h, Arl8b, Zzz3, Tsn, Rab29, Rab21, Mrpl10, Lrrc46, Hif1an, Dgke, Chchd2, Blmh, Alad, Tpgs1, Nle1, Mars2, Ikzf5, Got1, C1d, Acadsb, Unc50, Spag7,
Pou2f1, Eprs1, Ep400, Coa5, Atp5mc1, Septin7, Rtn4, Phb2, Emg1, Dnajc12, Coq10b, Srrt, Sfswap, Naca, Kifap3, Idi1, Cdc45, Usp3, Kdm3a, Btbd10, Tsr1, Sgsm2, Canx, Tti2, Tomm40l,
Rhot1, Apoa2, Ube2z, Tab3, Ndufv1, Hbs1l, Clcn7, Gtse1, Ergic2, Cr1l, Yipf3, Snrpb2, Polr1c, Ciao3, Ankrd54, Znrf3, Smg8, Hyal2, Wdr18, Vps29, Sphk2, Rpl18, Rad9b, Acbd6, Cd164,
Rpl23, Rpl17, Pdss2, Baz1b, Yju2, Txnrd1, Txndc17, Rps27l, Ppcdc, Gemin4, Dbil5, 4933427D14Rik, 1110038F14Rik, Tom1l2, Tk1, Sertad2, Ppm1d, Naa25, Ly96, Echdc1, Eapp, Drc3, Ddx21, Afmid, Gpatch3,
Gm13272, Arf1, Washc2, Thg1l, Snx5, Mgme1, Lsm11, Ascc3, Srp9, Fam53c, Dpp9, Spty2d1, Sap30bp, Recql5, Drg1, Dgat1, AW549877, Vps13b, Ptrhd1, Ptcd2, Mrps27, Ints4, Etnk1, Cenpo, Traf5,
Mrps9, Arid4a, Akap10, Shcbp1, Rpf2, Mrps10, Copb2, Zfp113, Tysnd1, Phf14, Coxfa4, Myo1h, Mrpl54, Thoc1, Rpl32, Huwe1, Dhodh, Pttg1ip, Ifngr1, Ccdc138, Usp30, Ufc1, Utp3, Tmem198, Sar1b,
Psmd9, Mrtfb, Chpf, Zkscan17, Cabin1, Arl14ep, Top3a, Tbc1d32, Smcr8, Phrf1, Ndufb1, Kifbp, Irs1, Hsd17b7, Gm13276, Cpsf2, Aarsd1, Vps51, Odad4, Myl4, Cdc27, Arfgap2, Skp1, Cep120, Asah1,
Sec61g, Pafah2, Mcts2, Churc1, Amz2, Ubxn1, Sugct, Mplkip, Drc8, Gabpb2, Ndufs3, Kbtbd4, Il1r1, Gtf2h3, Dynlt2a2, Dynlt2a3, Eif2b1, Csrp2, Ermardl2, Zzef1, Ttc4, Pole3, Ddx41, Cyb5d2, 4933430I17Rik

Factor: Usp7 (ubiquitin specific peptidase 7)
